Set: mmp9
Species: Homo sapiens
Database: Harmonizome dataset GeneRIF Biological Term Annotations
Description: matrix metallopeptidase 9. Proteins of the matrix metalloproteinase (MMP) family are involved in the breakdown of extracellular matrix in normal physiological processes, such as embryonic development, reproduction, and tissue remodeling, as well as in disease processes, such as arthritis and metastasis. Most MMP's are secreted as inactive proproteins which are activated when cleaved by extracellular proteinases. The enzyme encoded by this gene degrades type IV and V collagens. Studies in rhesus monkeys suggest that the enzyme is involved in IL-8-induced mobilization of hematopoietic progenitor cells from bone marrow, and murine studies suggest a role in tumor-associated tissue remodeling. [provided by RefSeq, Jul 2008] (NCBI Entrez Gene Database, 4318)
Set type: biological term
Association: gene-biological term associations from literature-supported statements describing functions of genes
Measurement: association by literature curation

Genes (404):
A1BG, ABCB1, ACE, ACE2, ACKR3, ACTA1, ADAM10, ADAM17, ADAM33, ADAM9, ADIPOQ, ADORA2A, ADORA2B, AGER, AGT, AGTR1, AIMP1, AKAP12, AKT1, AKT2, ALOX12, ALOX5, ALPP, ANKRD6, ANO1,
ANXA1, APP, AQP4, ARSB, ATF6, ATM, AXL, BAG3, BDNF, BIRC3, BMI1, BMP4, BMP7, BMPR1A, BSG, C5, CA9, CALCA, CAP1, CASP3, CASP8, CASP9, CAV1, CAVIN1, CCL2,
CCL20, CCL21, CCL3, CCL5, CCN4, CCND1, CCR5, CCR7, CD151, CD34, CD40LG, CD44, CD46, CD9, CDH1, CDK9, CDKN1A, CDKN1B, CEACAM5, CFLAR, CHI3L1, CIITA, CLDN4, CLEC11A, CLU,
CMA1, COL1A1, COL4A1, COL4A4, CORO1C, CREB1, CREB3, CRP, CTHRC1, CTNNB1, CTSB, CTSK, CTSL, CTTN, CXCL10, CXCL12, CXCL8, CXCR1, CXCR4, CYP11B2, DAG1, DEFB4A, DERL1, DSPP, ECE1,
ECE2, ECM1, EDN1, EGF, EGFR, EIF4E, ELANE, ELAVL1, ELF3, EPS8, ERBB2, ESR1, ETS1, ETV4, EZH2, F2, F2RL1, F3, FABP5, FADD, FAS, FASLG, FBLN5, FCER2, FLG,
FLNA, FLT1, FLT4, FN1, FOS, FOSL1, FOXA2, FOXO1, FOXO3, FOXP3, FURIN, G3BP1, GAB1, GADD45A, GAL, GDF2, GDNF, GLI1, GP6, GPER1, HDAC1, HDAC2, HDAC6, HDAC8, HEPN1,
HERPUD1, HES1, HGF, HIF1A, HMGB1, HMOX1, HOXA2, HPSE, HRH1, HYAL1, IAPP, ICAM1, ICAM3, ID1, IDO1, IFNB1, IFNL2, IGF2, IGFBP3, IGFBP7, IL13, IL17A, IL17RA, IL18, IL1A,
IL1B, IL20, IL23A, IL5, IL6, ILK, INPP5D, IRX2, ITGA3, ITGA4, ITGA5, ITGAM, ITGAV, ITGB1, ITGB3, ITGB6, JAK2, JAK3, JUN, JUNB, KDR, KISS1, KISS1R, KLF5, KLF8,
KLK7, KRAS, LAMB1, LCK, LCN2, LDLR, LEFTY2, LEPQTL1, LGALS1, LGALS7, LOX, LPAR5, LRP1, MAP2K4, MAP2K5, MAPK1, MAPK14, MAPK3, MAPK7, MAPKAPK2, MDM2, MIF, MIR143, MIR181C, MIR21,
MIR211, MIR491, MKI67, MMEL1, MMP1, MMP10, MMP12, MMP13, MMP14, MMP16, MMP2, MMP26, MMP28, MMP3, MMP7, MMP8, MMP9, MPO, MSLN, MSR1, MT1E, MT2A, MTA1, MTDH, MUC5AC,
NAA10, NCOA3, NDRG2, NDUFAF4, NEU1, NEWENTRY, NFKB1, NFKBIA, NGFR, NKRF, NOD2, NOS2, NOTCH1, NPEPPS, NQO1, NR1H2, NR1H3, NR1H4, NUCLEOLIN, OAS1, OCLN, ORMDL3, OSM, P2RX7, PAEP,
PAK1, PARG, PARK7, PARP1, PAX6, PCSK6, PDLIM7, PGF, PIK3CG, PLAT, PLAU, PLAUR, PLG, PPARD, PPARG, PPIA, PRDX6, PRKACA, PRKCA, PRKCB, PRKCD, PRKCZ, PROC, PRSS2, PSMB9,
PTEN, PTGER2, PTGER3, PTGER4, PTGS2, PTK2, PTK2B, PTP4A1, PTX3, QSOX1, RAF1, RECK, REG4, RELA, RHOA, RHOC, RIPK1, RLN1, RLN2, RPRD1A, RPS6KB1, RPSA, RUNX2, S100A12, S100A4,
S100A6, S100A7, S100A8, S100A9, S1PR3, SCN5A, SELE, SEMA5A, SERPINA3, SERPINB3, SERPINE1, SFTPA1, SFTPD, SHH, SIPA1, SIRT1, SKP2, SLC23A1, SLC23A2, SLC39A4, SLPI, SMAD3, SMAD4, SMAD7, SMARCA4,
SMYD3, SNAI1, SOD1, SOD2, SPARC, SPDEF, SPP1, SRC, SRF, STAT3, STX2, TAC1, TBP, TFAP2A, TFAP2B, TFAP2C, TFCP2, TGFA, TGFB1, TGFBR1, TGFBR2, TGM2, THBS1, TIMP1, TIMP2,
TIMP3, TIMP4, TLR2, TLR3, TLR4, TLR5, TNC, TNF, TNFAIP8, TNFRSF11B, TNFRSF12A, TNFRSF18, TNFRSF1A, TNFSF10, TP53, TRAF2, TTR, TWIST1, TXN, VEGFA, VEGFC, VEGFD, VNN1, VSIG4, WASF3,
WWOX, YAP1, ZFP36, ZNF350
